Pwp2p-containing subcomplex of 90S preribosome
Homo sapiens, Enrichr library Jensen COMPARTMENTS

Set type: proteins located in a subcellular compartment
Resource: http://compartments.jensenlab.org/

Genes (23):
18S BMS1 DCAF13 GAL MPHOSPH10 MTREX NOL10 PDCD11 PWP1 PWP2 RCL1 RRP36 UTP15 UTP18 UTP20 UTP3 UTP4 UTP6 WDR3 WDR36 WDR43 WDR46 XRN2
